REM1
Homo sapiens, Harmonizome dataset Pathway Commons Protein-Protein Interactions

RAS (RAD and GEM)-like GTP-binding 1. The protein encoded by this gene is a GTPase and member of the RAS-like GTP-binding protein family. The encoded protein is expressed in endothelial cells, where it promotes reorganization of the actin cytoskeleton and morphological changes in the cells. [provided by RefSeq, Jul 2008] (NCBI Entrez Gene Database, 28954)

Link: http://www.ncbi.nlm.nih.gov/gene/28954
Set type: interacting protein
Association: protein-protein associations from low-throughput or high-throughput protein-protein interaction data
Measurement: association by data aggregation

Genes (8):
- BUD23 (BUD23 rRNA methyltransferase and ribosome maturation factor)
- CACNB1 (calcium voltage-gated channel auxiliary subunit beta 1)
- CACNB2 (calcium voltage-gated channel auxiliary subunit beta 2)
- CACNB4 (calcium voltage-gated channel auxiliary subunit beta 4)
- YWHAE (tyrosine 3-monooxygenase/tryptophan 5-monooxygenase activation protein epsilon)
- YWHAH (tyrosine 3-monooxygenase/tryptophan 5-monooxygenase activation protein eta)
- YWHAQ (tyrosine 3-monooxygenase/tryptophan 5-monooxygenase activation protein theta)
- YWHAZ (tyrosine 3-monooxygenase/tryptophan 5-monooxygenase activation protein zeta)
